Phenotype: neuroblast NB5-4
Species: Drosophila melanogaster
Database: FlyBase phenotype annotations (phenotypic class, or the anatomical structure affected)
Description: Neuroblast that most frequently delaminates at S4 (Schmid et al., 1997). In the embryo, one of these cells can be found in each hemisegment from S3-A10 (Birkholz et al., 2013; Urbach et al., 2016). In the larva, it resumes proliferation in all thoracic segments (Lacin and Truman, 2016) and in the male abdominal 9 neuromere (Birkholz et al., 2013). The neurons that develop from this neuroblast after larval hatching form postembryonic lineage 22 (Lacin and Truman, 2016).
Identifier: FBbt:00001416
Synonyms: lineage 22 neuroblast; lineage NB5-4 neuroblast; NB 22; neuroblast 22; neuroblast NB5-4
Parent terms: is a stage 4 neuroblast; is a segmentally-repeated neuroblast

Genes whose perturbation gives this phenotype (3):
- hh (hedgehog): hh<19> PMID:8951072
- SoxN (SoxNeuro): SoxN<GA1192> PMID:12183372
- wg (wingless): wg<l-17> PMID:19088087
